Organism: Schizosaccharomyces pombe
Source: PomBase single-locus phenotype annotations

Genes whose perturbation gives this phenotype (1):
- maf1 (RNA polymerase III-inhibiting protein Maf1): maf1delta (deletion, Chromatin immunoprecipitation experiment) PMID:31833215

Phenotype: increased DNA damage at tRNA genes
A cell phenotype observed in the vegetative growth phase of the life cycle in which the amount of DNA damage measured at transfer RNA genes in a cell is greater than normal. The number, extent, or both of damage sites may be increased.
Identifier: FYPO:0007329
Synonyms: increased DNA damage at transfer RNA genes; increased DNA damage at tRNA genes during vegetative growth
Parent terms: is a increased DNA damage during vegetative growth
